# congenital disorder of glycosylation type IIp

Organism: Caenorhabditis elegans
Source: Alliance of Genome Resources disease annotations
Evidence codes: IEA electronic annotation

A congenital disorder of glycosylation type II that has material basis in an autosomal recessive mutation of the TMEM199 gene on chromosome 17q11.2.

Associated genes (1):
- F09E5.11 (Transmembrane protein 199): implicated via orthology, IEA based on VMA12 (Hsa)

Identifier: DOID:0070268
Synonyms: carbohydrate deficient glycoprotein syndrome type IIp; CDG2P; CDG IIp; CDGIIp; CDG syndrome type IIp; congenital disorder of glycosylation type 2P
Parent terms: is a congenital disorder of glycosylation type II; is a autosomal recessive disease
